# PMC5078122-40064 2016 3543 MOESM4 ESM.xlsx-286 Down-Regulated genes-ABCC4

Organism: Homo sapiens
Source: Enrichr library Rummagene signatures
Set type: gene sets mined from supplementary tables of open-access papers
Resource: https://rummagene.com/

Labelled down (241):
AKR1C4, CABYR, PSG3, PSG7, SLC40A1, EFHD1, PCDH1, TSKU, H2AX, ID1, PTPRS, SAPCD2, CMBL, SULT2B1, TFAP2C, INHBB, ARRDC4, IGFBP3, KLF2, PCSK5, FOLR1, FOS, CSGALNACT1, TMEM205, FOXN1,
CDR2L, TMEM125, DTX4, AKR1C3, LPAR1, HYAL1, LYPD3, FDX1, ACSL1, TNFSF10, FOXL2, UNC13D, HES1, SHISA7, ZNF679, TCHH, IL6, ST6GALNAC2, PSG4, CCNA1, FXYD3, RASD1, PALM3, DLL4, IGFBP2,
AP1M2, PTP4A1, XPR1, B4GALT1, KRTCAP3, ADRA2C, RHPN2, S100A14, EGR1, ZNF735, CEACAM6, ASS1, KCNQ2, TTC39C, NUDT19, NR4A2, RNF224, IER5L, SLC7A2, NCAM1, CYP4F3, UNC5B, EVPL, LHX5, PRSS22,
FOXA2, ZNF703, ANKRD34B, MAP7, SLC27A4, LITAF, PTAFR, GLTPD2, CPS1, LRP3, SLC44A2, ZNF722, PDE4D, MSI2, IRX4, IFI30, C5AR1, ADGRG2, SLC27A2, PARM1, SAT1, HMX1, IER5, AKR1C1, SPTSSA,
SERINC5, LGSN, SOX21, TESC, NR4A3, RIMS4, PKHD1, LLGL2, RNF125, AVPI1, GDF15, PSG1, DSP, MAP4K1, KRT16, AKR1C2, GSTP1, FOXJ1, FGA, SERPINB9, ALPI, ALPP, RNF223, SACK1F, ARRB1,
GABRD, SLC6A14, CEACAM5, FOXC1, IMPA2, EHF, PHLDA3, ALDOC, TOB1, RHPN2P1, ZIC5, CORO2A, FZD5, LONRF2, RBM47, NPTXR, ZNF486, XRN2, PDX1, ALPG, RAB3D, BLVRB, HRK, ATF7IP2, SFTA2,
S100A4, GFPT2, RGS2, SLC6A11, CEACAM7, RETREG1, SEC23B, SLC18A2, EPPK1, GABRQ, MSX1, KIF21B, SEPTIN9, GNA14, ZNF503, STEAP4, IDH2, TNS4, RASD2, SNN, NKX2-3, NCBP3, DNAJC12, CDC50B, ZNF506,
SCARA3, MB, NOTCH3, GATA4, ALX4, AGR2, CEACAM1, KCNQ1, CYP24A1, MAP6, ARMC7, GRHL2, ZNRF3, HTRA3, CCND3, IL17D, HS6ST1, RAB25, ECHDC3, NRARP, NOTCH1, ZNF853, DMBX1, NCOA6, GDPD3,
DDX3Y, CAMKK1, TMEM145, FZD8, PSG9, CST3, P2RY2, TCIM, ARL4D, FUCA1, RHOV, KSR1, RASL10B, KIF26A, KAZN, TINCR, KLB, CXCL16, TMPRSS13, PSG6, DUSP4, TEAD3, GPR27, PMP22, HTR1F,
POU4F1, HRCT1, PSG8, RNF43, SLPI, CRISPLD1, ATP2A3, CCM2L, MAPRE1, USP43, RHOB, SLC1A3, KCTD15, RGS16, RPH3AL, AXIN2

Study: PMC5078122
